phosphopyruvate hydratase activity
Sus scrofa, Gene Ontology annotations

Catalysis of the reaction: 2-phospho-D-glycerate = phosphoenolpyruvate + H2O.

Identifier: GO:0004634
Synonyms: 2-phospho-D-glycerate-hydrolase activity
Parent terms: is a hydro-lyase activity
Aspect: molecular function
Evidence codes: IBA biological aspect of ancestor; IEA electronic annotation; ISS sequence or structural similarity

Genes annotated directly (4):
- ENO4 (enolase 4): enables, IEA; IBA
- ENO2 (enolase 2): enables, IEA; IBA
- ENO1 (enolase 1): enables, IEA; IBA
- ENO3 (enolase 3): enables, IEA; IBA; ISS
